ClinVar Gene-Phenotype Associations
Organism: Homo sapiens
Source: Harmonizome
SNP-phenotype associations curated by ClinVar users from various sources

DDX59 (Orofaciodigital syndrome 5)
SHANK3 (22q133 deletion syndrome)
CLP1 (Pontocerebellar hypoplasia, type 10; NT MGI. (Human Disease Ontology, DOID_0060279))
COL2A1 (Epiphyseal dysplasia, multiple, with myopia and conductive deafness)
MATN3 (Multiple epiphyseal dysplasia 5)
RAX2 (Age-related macular degeneration 6)
POGLUT1 (Dowling-degos disease 4)
KCNJ11 (Neonatal insulin-dependent diabetes mellitus)
D2HGDH (D-2-hydroxyglutaric aciduria 1)
GIPC3 (Deafness, autosomal recessive 15)
ATP2B3 (Spinocerebellar ataxia, X-linked 1)
PCCA, PCCB (Propionic acidemia; An organic acidemia that involes a nonfunctional propionyl CoA carboxylase affecting conversion of aminio acids and fats into sugar for energy. (Human Disease Ontology, DOID_14701))
MRPL3 (Combined oxidative phosphorylation deficiency 9)
FOXC2 (Distichiasis-lymphedema syndrome)
MEGF10 (Myopathy, areflexia, respiratory distress, and dysphagia, early-onset, mild variant)
KCNH2 (Sudden cardiac death; The heart suddenly and unexpectedly stops beating resulting in death within a short time period (generally within 1 h of symptom onset). (Human Phenotype Ontology, HP_0001645))
GPC3 (Simpson-Golabi-Behmel syndrome; An X-linked disease characterized by pre- and postnatal overgrowth and craniofacial, skeletal, cardiac and renal abnormalities. (Human Disease Ontology, DOID_0060248))
DYM (Smith McCort dysplasia; An osteochondrodysplasia characterized by short limbs and a short trunk with a barrel-shaped chest and caused_by homozygous or compound heterozygous mutation in the DYM gene on chromosome 18q. (Human Disease Ontology, DOID_0060247))
TREX1 (Aicardi Goutieres syndrome 1)
GCK (Maturity-onset diabetes of the young, type 2)
FGFR1 (Kallmann syndrome 2)
LAMB2 (Nephrotic syndrome, type 5, with or without ocular abnormalities)
PTHLH (Brachydactyly type E2)
CBL (Noonan syndrome-like disorder with or without juvenile myelomonocytic leukemia)
TIMM8A (Mohr-Tranebjaerg syndrome; A mitochondrial metabolism disease that is characterized by hearing loss that begins early in life, problems with movement, impaired vision, and behavior problems. (Human Disease Ontology, DOID_0050757))
NIN (Seckel syndrome 7)
FBLN5 (Age-related macular degeneration 3)
DCN (Congenital Stromal Corneal Dystrophy; Congenital stromal corneal dystrophy (CSCD) is an extremely rare form of stromal corneal dystrophy (see this term) characterized by opaque flaky or feathery clouding of the corneal stroma, and moderate to severe visual loss. (Orphanet Rare Disease Ontology, Orphanet_101068))
NF1 (Neurofibromatosis, type 1; Neurofibromatosis type 1 (NF1) is a clinically heterogeneous, neurocutaneous, genetic disorder characterized by café-au-lait spots, iris Lisch nodules, axillary and inguinal freckling, and multiple neurofibromas. (Orphanet Rare Disease Ontology, Orphanet_636))
AUH (3-Methylglutaconic aciduria)
